SREBP signaling pathway
Caenorhabditis elegans, Gene Ontology annotations

The series of molecular signals from the endoplasmic reticulum to the nucleus generated as a consequence of decreased levels of one or more sterols (and in some yeast, changes in oxygen levels) and which proceeds through activation of a sterol response element binding transcription factor (SREBP) to result in up-regulation of target gene transcription.

Identifier: GO:0032933
Synonyms: endoplasmic reticulum to nucleus sterol response pathway; endoplasmic reticulum-nuclear sterol response pathway; ER to nucleus sterol response pathway; ER-nuclear sterol response pathway; positive regulation of sterol regulatory element binding protein target gene transcription; positive regulation of sterol regulatory element binding protein target gene transcription involved in sterol depletion response
Parent terms: is a ER-nucleus signaling pathway; is a cellular response to sterol depletion
Aspect: biological process
Evidence codes: IBA biological aspect of ancestor; IEA electronic annotation

Genes annotated directly (2):
- erl-1 (Erlin): involved in, IBA
- scp-1 (Sterol regulatory element-binding protein cleavage-activating protein;WD_REPEATS_REGION domain-containing protein): involved in, IEA; IBA
